hormone-mediated signaling pathway
Homo sapiens, Gene Ontology annotations

The series of molecular signals mediated by the detection of a hormone.

Identifier: GO:0009755
Synonyms: hormone mediated signalling
Parent terms: is a signal transduction; part of cellular response to hormone stimulus
Child terms with annotated genes: thyroid hormone receptor signaling pathway (3); hormone-mediated apoptotic signaling pathway (3); adiponectin-activated signaling pathway (7); prolactin signaling pathway (4); somatostatin signaling pathway (6); steroid hormone receptor signaling pathway (74); retinoic acid receptor signaling pathway (18); vitamin D receptor signaling pathway (4)
Aspect: biological process
Evidence codes: IBA biological aspect of ancestor; IDA direct assay; IEA electronic annotation; ISS sequence or structural similarity; NAS non-traceable author statement; TAS traceable author statement

Genes annotated directly (21):
- PPARG (peroxisome proliferator activated receptor gamma): involved in, IBA; IEA
- NR1H3 (nuclear receptor subfamily 1 group H member 3): involved in, IDA PMID:7744246
- LATS1 (large tumor suppressor kinase 1): involved in, ISS; IEA
- THRA (thyroid hormone receptor alpha): involved in, IDA PMID:18052923
- RXRA (retinoid X receptor alpha): involved in, IDA PMID:7744246
- ADIPOR1 (adiponectin receptor 1): involved in, IDA PMID:12802337
- ADIPOR2 (adiponectin receptor 2): involved in, ISS PMID:12802337
- LHB (luteinizing hormone subunit beta): involved in, NAS PMID:25280580
- KDM3A (lysine demethylase 3A): involved in, IDA PMID:16603237
- TSHB (thyroid stimulating hormone subunit beta): involved in, NAS PMID:29935915
- LATS2 (large tumor suppressor kinase 2): involved in, IDA PMID:15131260
- NR1H2 (nuclear receptor subfamily 1 group H member 2): involved in, NAS PMID:27011007
- CGB3 (chorionic gonadotropin subunit beta 3): involved in, NAS PMID:7922031
- GHRL (ghrelin and obestatin prepropeptide): involved in, TAS PMID:16511605
- GHSR (growth hormone secretagogue receptor): involved in, IDA PMID:8688086; IBA
- GTF2H1 (general transcription factor IIH subunit 1): involved in, NAS PMID:15625236
- RXRB (retinoid X receptor beta): involved in, NAS PMID:27011007
- NR5A1 (nuclear receptor subfamily 5 group A member 1): involved in, IBA; IEA
- CGA (glycoprotein hormones, alpha polypeptide): involved in, NAS PMID:25280580; NAS PMID:29935915; NAS PMID:7922031
- GNAQ (G protein subunit alpha q): involved in, IDA PMID:31911434
- CRHBP (corticotropin releasing hormone binding protein): involved in, IDA PMID:18234674; IBA

Genes annotated directly: involved in, IEA (7):
AGRP, ASIP, CRHR1, CRHR2, GHR, JAK2, TRH

Genes annotated directly: involved in, IBA (11):
- NR1D2 (nuclear receptor subfamily 1 group D member 2)
- FSHR (follicle stimulating hormone receptor)
- PPARD (peroxisome proliferator activated receptor delta)
- TSHR (thyroid stimulating hormone receptor)
- RXFP2 (relaxin family peptide receptor 2)
- LHCGR (luteinizing hormone/choriogonadotropin receptor)
- OSTN (osteocrin)
- PPARA (peroxisome proliferator activated receptor alpha)
- RXFP1 (relaxin family peptide receptor 1)
- NR1D1 (nuclear receptor subfamily 1 group D member 1)
- NR5A2 (nuclear receptor subfamily 5 group A member 2)

Complexes and other annotated entities (5):
- Chorionic gonadotropin hormone complex: involved in, NAS PMID:7922031
- Luteinizing hormone complex: involved in, NAS PMID:25280580
- RXRalpha-LXRalpha nuclear hormone receptor complex: involved in, IDA PMID:7744246
- RXRbeta-LXRbeta nuclear hormone receptor complex: involved in, NAS PMID:27011007
- Thyroid-stimulating hormone complex: involved in, NAS PMID:29935915

Further genes annotated to more specific terms (95):
- RARB (retinoic acid receptor beta)
- NR4A3 (nuclear receptor subfamily 4 group A member 3)
- PRLR (prolactin receptor)
- CST11 (cystatin 11)
- PDE3A (phosphodiesterase 3A)
- NR3C1 (nuclear receptor subfamily 3 group C member 1)
- TBX1 (T-box transcription factor 1)
- NEDD4 (NEDD4 E3 ubiquitin protein ligase)
- CALR (calreticulin)
- PRL (prolactin)
- PRKAA2 (protein kinase AMP-activated catalytic subunit alpha 2)
- SAFB (scaffold attachment factor B)
- DDX5 (DEAD-box helicase 5)
- ESRRB (estrogen related receptor beta)
- IL23R (interleukin 23 receptor)
- ESR2 (estrogen receptor 2)
- YWHAH (tyrosine 3-monooxygenase/tryptophan 5-monooxygenase activation protein eta)
- DEFA1 (defensin alpha 1)
- EFCAB6 (EF-hand calcium binding domain 6)
- RELA (RELA proto-oncogene, NF-kB subunit)
- EGLN2 (egl-9 family hypoxia inducible factor 2)
- RHOXF1 (Rhox homeobox family member 1)
- PGRMC2 (progesterone receptor membrane component 2)
- WBP2 (WW domain binding protein 2)
- PPARGC1B (PPARG coactivator 1 beta)
- OR51E2 (olfactory receptor family 51 subfamily E member 2)
- MED1 (mediator complex subunit 1)
- ESRRG (estrogen related receptor gamma)
- KDM4C (lysine demethylase 4C)
- TADA3 (transcriptional adaptor 3)
- NR3C2 (nuclear receptor subfamily 3 group C member 2)
- SST (somatostatin)
- NCOA3 (nuclear receptor coactivator 3)
- PLPP1 (phospholipid phosphatase 1)
- CCDC62 (coiled-coil domain containing 62)
- THRB (thyroid hormone receptor beta)
- GPER1 (G protein-coupled estrogen receptor 1)
- PGR (progesterone receptor)
- RARG (retinoic acid receptor gamma)
- RBFOX2 (RNA binding fox-1 homolog 2)
- CYP24A1 (cytochrome P450 family 24 subfamily A member 1)
- ABHD2 (abhydrolase domain containing 2, acylglycerol lipase)
- PMEPA1 (prostate transmembrane protein, androgen induced 1)
- NR2C1 (nuclear receptor subfamily 2 group C member 1)
- UBE3A (ubiquitin protein ligase E3A)
- PIM1 (Pim-1 proto-oncogene, serine/threonine kinase)
- APPL2 (adaptor protein, phosphotyrosine interacting with PH domain and leucine zipper 2)
- NCOA4 (nuclear receptor coactivator 4)
- SCGB2A2 (secretoglobin family 2A member 2)
- DDX54 (DEAD-box helicase 54)
- VDR (vitamin D receptor)
- RWDD1 (RWD domain containing 1)
- DAXX (death domain associated protein)
- SSTR1 (somatostatin receptor 1)
- ESRRA (estrogen related receptor alpha)
- NR2E1 (nuclear receptor subfamily 2 group E member 1)
- PTH (parathyroid hormone)
- ACTN4 (actinin alpha 4)
- ZMIZ1 (zinc finger MIZ-type containing 1)
- SSTR4 (somatostatin receptor 4)
- ADIPOQ (adiponectin, C1Q and collagen domain containing)
- SNW1 (SNW domain containing 1)
- POU4F2 (POU class 4 homeobox 2)
- CALCOCO1 (calcium binding and coiled-coil domain 1)
- NR2E3 (nuclear receptor subfamily 2 group E member 3)
- PHB1 (prohibitin 1)
- PAQR7 (progestin and adipoQ receptor family member 7)
- SSTR3 (somatostatin receptor 3)
- RXRG (retinoid X receptor gamma)
- CSNK2B (casein kinase 2 beta)
- HDAC2 (histone deacetylase 2)
- SSTR2 (somatostatin receptor 2)
- NKX3-1 (NK3 homeobox 1)
- PADI2 (peptidyl arginine deiminase 2)
- RARA (retinoic acid receptor alpha)
- RNF14 (ring finger protein 14)
- TRERF1 (transcriptional regulating factor 1)
- AR (androgen receptor)
- NCOA1 (nuclear receptor coactivator 1)
- PARK7 (Parkinsonism associated deglycase)
- PAQR8 (progestin and adipoQ receptor family member 8)
- APPL1 (adaptor protein, phosphotyrosine interacting with PH domain and leucine zipper 1)
- DEFA3 (defensin alpha 3)
- SSTR5 (somatostatin receptor 5)
- TMF1 (TATA element modulatory factor 1)
- C1orf116 (chromosome 1 open reading frame 116)
- TRIP4 (thyroid hormone receptor interactor 4)
- ESR1 (estrogen receptor 1)
- SP100 (SP100 nuclear body protein)
- ZDHHC7 (zDHHC palmitoyltransferase 7)
- DDX17 (DEAD-box helicase 17)
- SRC (SRC proto-oncogene, non-receptor tyrosine kinase)
- SCGB2A1 (secretoglobin family 2A member 1)
- PTF1A (pancreas associated transcription factor 1a)
- UBR5 (ubiquitin protein ligase E3 component n-recognin 5)
